# Kallikrein hypertension

Organism: Homo sapiens
Source: Enrichr library Rare Diseases GeneRIF Gene Lists
Set type: genes associated with a disease
Resource: https://www.ncbi.nlm.nih.gov/gene/about-generif

Genes (19):
PRCP, KLK2, MIR766, EDN1, KLK3, ADM, KNG1, F12, KLKB1, CMA1, NOS3, TGFB1, KLK1, VEGFA, AGT, ACE, WNK1, AKR1C3, BDKRB2
